Organism: Xenopus laevis
Source: Alliance of Genome Resources disease annotations
Evidence codes: IEA electronic annotation

Associated genes (1):
- nphp1.L: implicated via orthology, IEA based on NPHP1 (Hsa)

Disease: nephronophthisis 1
A nephronophthisis that has material basis in homozygous or compound heterozygous mutation in or deletion of the NPHP1 gene on chromosome 2q13.
Identifier: DOID:0111112
Synonyms: juvenile nephronophthisis; juvenile nephronophthisis 1; Nephronophthisis, Familial Juvenile; NPH1; NPHP1; type 1 nephronophthisis
Parent terms: is a nephronophthisis
